IFI16 (interferon gamma inducible protein 16)
Homo sapiens, TFLink, small- and large-scale evidence

Targets (5):
- BRCA1 (BRCA1 DNA repair associated)
- ICAM1 (intercellular adhesion molecule 1)
- MYC (MYC proto-oncogene, bHLH transcription factor)
- TP53 (tumor protein p53)
- WT1 (WT1 transcription factor)
